# tfiii

Organism: Homo sapiens
Source: Harmonizome dataset GeneRIF Biological Term Annotations
Set type: biological term
Association: gene-biological term associations from literature-supported statements describing functions of genes
Measurement: association by literature curation

Genes (24):
- TRPC3 (transient receptor potential cation channel subfamily C member 3)
- RUNX2 (RUNX family transcription factor 2)
- USF2 (upstream transcription factor 2, c-fos interacting)
- PLCG2 (phospholipase C gamma 2)
- SREBF2 (sterol regulatory element binding transcription factor 2)
- TP53 (tumor protein p53)
- HBB (hemoglobin subunit beta)
- IRAG1 (inositol 1,4,5-triphosphate receptor associated 1)
- GTF2I (general transcription factor IIi)
- GTF2IRD1 (GTF2I repeat domain containing 1)
- PRKG1 (protein kinase cGMP-dependent 1)
- HSPA5 (heat shock protein family A (Hsp70) member 5)
- POU2AF1 (POU class 2 homeobox associating factor 1)
- PARP1 (poly(ADP-ribose) polymerase 1)
- RB1 (RB transcriptional corepressor 1)
- KDR (kinase insert domain receptor)
- IGH (immunoglobulin heavy locus)
- PLCG1 (phospholipase C gamma 1)
- CCAR2 (cell cycle and apoptosis regulator 2)
- BRCA1 (BRCA1 DNA repair associated)
- USF1 (upstream transcription factor 1)
- DNAAF4 (dynein axonemal assembly factor 4)
- SFPQ (splicing factor proline and glutamine rich)
- ARID3A (AT-rich interaction domain 3A)
